Set: GOBP_ALKANESULFONATE_BIOSYNTHETIC_PROCESS
Species: Mus musculus
Database: MSigDB 2026.2.Mm, GO biological process
Description: alkanesulfonate biosynthetic process
Exact source: GO:0046305

Members (7):
- Cdo1 (cysteine dioxygenase 1, cytosolic)
- Lrrc58 (leucine rich repeat containing 58)
- Fmo3 (flavin containing monooxygenase 3)
- Fmo6 (flavin containing monooxygenase 6)
- Ado (2-aminoethanethiol dioxygenase)
- Fmo1 (flavin containing monooxygenase 1)
- Csad (cysteine sulfinic acid decarboxylase)
